Immune system
Homo sapiens, Enrichr library BioPlanet 2019

Set type: genes taking part in a curated pathway
Resource: https://tripod.nih.gov/bioplanet/

Genes (998):
TKFC TAX1BP1 HLA-DPA1 XAF1 TAB2 IL2RG KIF4B ADAR ASB8 DYNC2H1 KIR3DL2 IRS2 RAF1 PTPN11 NUP133 FCGR1BP CALM1 ARIH2 KIR2DL4 IL18 PSMB2 C8A BLMH IRF2 IFNA21
DCTN5 IGKV3-7 TRIM32 UBE2L6 DEFB129 LAT UBE2D2 ASB17 SH2B1 TRPC1 KIF3B PPP2CB KIF3A CDC23 MAPKAPK2 CAPZA1 TRAC CD96 PRKCD GBP5 CD247 SEC61B STAT3 CARD9 FCGR3A
BIRC3 CAMK2B SHC1 KLHL21 SOS1 SEC23A B2M UBE2D1 BIRC2 CUL5 KIF20A RPS6KA1 SOCS2 HLA-G UBA1 LILRB4 NCF1 IFNA5 PTPN6 LGMN IL2RA KIF2A DEFB105A LILRB1 MAP3K1
GBP2 UBE2J2 PSMD11 CDC27 KIF4A PJA2 TLR4 MAP3K14 TLR5 DEFB121 KLRC1 EIF4E3 ASB7 HMGB1 FBXW11 MGRN1 DTX3L PSME1 DEFB124 DET1 LYN RNF34 PPP2R5E NUP37 FOXO1
TLR6 IGLV1-51 HLA-DOB PLCG1 ITGB2 IL1R1 CAMK2G PPP2R5A CD226 RNF6 EIF4E IGHG4 DYNLL2 IGHV3-23 ATF2 RBCK1 GLYCAM1 UBE2E2 CDH1 NUP188 PRKCSH PAG1 INPPL1 TICAM2 TRAT1
KIFAP3 SEC61A2 CIITA AP2A2 MAPK14 IRF1 NUP62 CFB CTSF NUP155 DEFB127 MKRN1 FBXO44 NUP160 VCAM1 DCTN1 MAP2K6 IGLV2-18 PPP2R5C DCTN3 PSMA7 DEFA5 AKT1S1 UBA6 EIF4A2
TRIM63 IFI30 IKBKE NFKBIE DYNC1LI2 CDC34 PSMD4 PSMC1 NLRX1 DCTN4 KPNA1 IGHM C4A PPP2R1B CD28 UBE2O HERC5 TRIM25 NUP205 DEFB125 PSMD10 UBE2E1 DZIP3 IGLV3-16 CANX
GSK3A RNF111 ANAPC4 TANK DUSP4 DEFB118 IGKV1-39 RANBP2 HLA-DRB3 ICAM1 ITGAV IFNAR2 MAPK9 BAD PPP2R1A PRKCB NUP58 IGKV1D-16 PELI3 BCL10 WWP1 IL1RAP UBE3C MALT1 CD55
IFNGR2 CASP4 TRIM37 SIKE1 BTRC TRIM36 STAT2 HLA-DRB1 PTPN2 VAV1 KPNA4 DEFB1 TRAV19 LRRC41 CDKN1A IGLV4-3 MASP2 IFNA4 IFNGR1 NOD1 RNF25 MX1 NUP35 HLA-DMB SMURF1
SEC31A IL1B CTSV HLA-DRB4 MAVS EEA1 UBA2 GAN UBE4A LY96 CYBB RPS27A SQSTM1 KIR3DL1 PIK3R2 GSK3B TRIP12 HLA-DQA1 RNASEL OAS1 IRF8 CTSK HLA-DQB2 PRKACG DEFB115
PRSS3 IFNA16 YWHAB IGKV3-11 EIF2AK2 LGALS3 ERAP1 BLNK CTSC PIAS1 JAK2 SKP2 CD19 PIK3AP1 CAPZA2 KRAS EIF4E2 HLA-DPB1 SEC24D IGHG3 ATF1 PRSS2 SEC24C RASGRP3 PSMA6
RNF19B ENAH NEDD4L SIPA1 MAPK8 PSMA2 IRF4 ACTR1A ASB10 PELI2 PIK3R3 PPP2R5D IL6R EIF4G1 IFNG IL3 PRL HSP90AB1 IGLV2-33 UBE2L3 CTSE CALR KIF22 ULBP1 RNF123
AP1S3 IGKV5-2 GBP7 ANAPC7 PPP2R5B PSMD9 SEC13 TLR3 KIR2DL2 CSK NCF4 DEFA4 GBP3 IGLV5-45 CTSD DEFB116 NFKB1 CAMK2A AIM2 PAK1 AP1M1 LNPEP CD80 NLRP1 ASB16
GH1 NLRP3 PPM1B UBE2V1 TICAM1 MRC2 IGKV4-1 HCK TRIM21 HLA-B UBE2S MTOR IP6K2 BTK PSMD7 TLR7 IGLV1-44 AAAS APP CRTAM KIR2DL1 PSMB5 IL5 IGKV2-30 UBE2Q2
TLR10 DEFB114 HLA-A DEFB131A DEFB136 IFNA10 DEFB135 NUP88 SEH1L PSMD13 JAK1 IGKV3-15 GBP4 CTSB LILRB2 ICAM2 DEFA6 IGLC7 NCF2 PYCARD IFI35 IFIT2 MICB MAP2K3 SEC24B
CD180 ART1 SUMO1 DUSP3 PDCD1LG2 CRK PSMD12 TAB1 TAP1 NUP54 IGLV10-54 ASB14 NCK1 PIK3CD CASP9 PTPN1 ASB18 ANAPC1 IRAK4 UBE3B ISG20 DYNC1I1 MAPK3 NECTIN2 MAPKAPK3
UBE2M ASB2 IGHV1-46 ITGB7 IGLV3-22 RAB7A IFI27 PTAFR UBE2W ASB3 GRAP2 CNPY3 UBR2 TRAF3 VHL EIF4G2 IGHG2 C4BPA LRSAM1 ICAM3 DEFB103A CFI MEF2A HLA-DMA IL5RA
CD40LG NUP107 DNM1 NUP93 UBE2D3 C4B TIRAP RNF125 JAK3 USP18 RILP SAA1 MAP3K7 PSMC2 ASB12 RAP1GAP2 C1S UBE2H UBE2Z PSMB8 PSMB1 IFNA6 CD3E ULBP3 IFIH1
IKBKB SP100 ATG7 ASB5 PIK3R4 NUP85 PIN1 EIF4A1 IGLC6 FZR1 REL TRAV8-4 RNF144B TPR PSMB6 GRB2 DEFB132 TNFAIP3 MICA PSMB10 UBE2C ORAI1 DHX58 CDK1 BCL2L1
ITGA4 FBXO27 GHR ERAP2 KPNA3 C9 IGHG1 KLC3 VASP DAPP1 EVL CTSO ACTR1B AP1S2 CSF2RA SIGIRR DYNLL1 BTLA CCR2 KPNA2 PSMA4 DUSP7 MAP3K8 KLRD1 GAB2
UBB TXNIP HLA-DOA IFNA17 HLA-C AP1S1 PRKG1 FBXW7 C8G UBE2E3 UBE2J1 MAP2K2 FBXO4 C1QA CD79A CFH IFIT3 SH3GL2 DYNC1I2 ASB9 ISG15 TEC C8B NLRC5 C4BPB
CLTC CRP SPSB4 NUP153 UBE2F IFNB1 TLR1 PSTPIP1 WSB1 JUN TXN AP2B1 CUL7 ZAP70 CD4 FOS KIR2DS2 ULBP2 IGLV4-60 CTLA4 TAB3 LILRA1 IFNA2 NPEPPS NLRC4
DEFA3 TBK1 SKP1 PDPK1 POM121 DYNC2LI1 AKT2 PSME4 S100B SEC61G TPP2 DUSP6 UBE2U IGHV7-81 HLA-DRA UBR1 UNC93B1 SPSB1 FCGR2B MAPK7 MAP2K4 PAK2 NFKBIB MT2A MDM2
PSMD8 STUB1 NOD2 MASP1 UBA7 MAP2K1 CD81 SUGT1 KLRG1 PROS1 IGLV8-61 IGLV1-36 DEFB110 CXADR BCL2 SPSB2 PSMD5 KIR2DS1 KIF2C TRAF2 TYK2 FOXO4 DDOST WAS ELK1
SAR1B CASP10 DEFA1 RPS6KA3 KLC2 ANAPC11 RAET1E CENPE IKBKG RAE1 OAS3 UBE2Q1 NFKB2 IGLV7-43 TYROBP PIK3CA KPNB1 IGLV1-40 KIF3C PSMB7 FBXO17 YES1 PML CASP2 ITPR3
IFNA14 ASB4 DCTN6 YWHAZ DCAF1 SEC24A CD274 PRKCQ CTSS IFNA7 HERC2 CD207 C5 CYLD SOCS3 PCBP2 RNF182 RPS6KB2 IGKV1-5 FYN DEFB106A RPS6KA5 KLHL13 NUP98 AP1B1
KIR2DL3 IGKV3-20 FOXO3 KIF26A DEFB128 LCP2 CD3D PTK2B UBE2B C1R CSF2 EGR1 INPP5D LILRB3 CD14 IL1A ITPR2 STAT1 SAE1 P2RX7 PSMA8 CUL3 IL6ST MEF2C UBE2V2
AKT3 PTPRC IRF9 IFI6 TAPBP TRBC1 RIGI HECTD3 CASP1 IRF3 ITCH CARD11 FYB1 RIPK3 KLHL20 SMURF2 RICTOR UBE2G1 CREB1 MYD88 ASB6 ASB11 CD44 IGLV7-46 PSMB3
IGLV4-69 HLA-DQA2 DEFB123 KLC1 S100A12 CR1 DEFB134 C6 PSMD2 C3 PRKACA UBE2N CTSL CASP8 IGLV5-37 IRAK3 HCST PPP2CA MAPK11 FBXO3 CD200 DEFB133 FLNB CD8A PIK3C3
DYNC1H1 PDCD1 ITPR1 PJA1 NFKBIA CISH SYK IL6 DEFB112 PSMC3 CDC16 RNF4 RASGRP1 CHUK ANAPC13 HGF IGLC1 OTUD5 SRC RIPK1 KIF11 IGLV2-23 CLTA UBE3A NUP214
UBA5 MADCAM1 SOCS1 KIF5C AP1M2 PSMA5 CD86 UBC AP1G1 PRKN STAT5A IRF5 PSMA3 RAPGEF1 PSMB11 CTSA CDC20 CD74 ECSIT IGLV11-55 MX2 ARF1 MAP3K3 CSF2RB PSMD14
TOLLIP C7 CD3G AGER FBXW8 PIK3R1 LCK TRIB3 ANAPC5 CD200R1 OSBPL1A AKT1 LY86 CYBA KLHL9 CFD RNF220 CD34 PSMB9 UBA3 DEFB130A DCTN2 MLST8 CCR6 RAP1B
STAT5B IL7 CD79B ANAPC2 RNF138 UBE2D4 RBX1 NUP50 IFNAR1 RNF135 IL1RN LBP DNM3 MAPK12 PELI1 NCAM1 CDC26 SELL KIF2B UBE2G2 NUP210 IL7R IFIT1 RAP1A ATG5
RAPGEF3 ADAM17 PSME2 HUWE1 EIF4G3 FCGR1A KIF15 IRAK1 TRBV12-3 THEM4 RBSN ASB15 ASB1 PVR PANX1 CBLB CAMK2D LILRB5 IGLC3 RAP1GAP STIM1 SPTBN2 IRS1 KPNA5 MBL2
JAML PIK3CB KLRK1 IGLV3-12 RIPK2 CD160 RELA ICOSLG ITGB1 DNM2 PSMD3 UBE2K IRAK2 ITK UBR4 IRF6 ICAM4 CD36 SEC61A1 DEFB108B IFNA8 CFHR3 DEFB113 CD46 GH2
HLA-DRB5 RNF41 GBP6 KEAP1 PSMF1 CBL ELOC DEFB107A CTSH PLCG2 SH3KBP1 TNIP2 TNFRSF14 UBE2A RAC1 PTEN DEFB104A NUP42 PHLPP1 C1QC IGLV3-25 IGLC2 CRKL MAPKAP1 IGHD
PSMC5 C1QB PSMD6 RAPGEF4 NUP43 UBA52 CREBBP KPNA7 NRAS IGLV2-11 RASGRP2 NEDD4 HLA-F PSMD1 DEFB126 TRAF6 TLR9 AP2A1 ZBP1 GBP1 AP2S1 FADD C2 ATG12 HSP90B1
AP2M1 ICOS EIF4A3 CUL1 RACGAP1 IFNA1 ASB13 MEFV IGLV3-27 CD40 HRAS FBXO6 UBE2R2 IFITM1 CD8B IRF7 CUL2 PSMB4 RCHY1 TSC2 TAP2 OASL FBXO2 TLR2 IL2
LRR1 TLR8 DEFB4A IFITM3 HSPA5 PSMC4 NR4A1 ITGB5 KIF23 MAPK10 PRLR ELOB EP300 PRKACB UBOX5 KLC4 PSMC6 DEFB119 TRIM11 IL3RA ARIH1 PSME3 IL1R2 RPS6KA2 IFITM2
CDC42 HLA-E KIF18A MAPK13 CDKN1B KIF5B ZBTB16 DEFB117 PSMA1 MAP2K7 CSH1 OAS2 HLA-DQB1 MRC1 PDIA3 ANAPC10 ITGAL MAPK1 BLK IL2RB IGKC KIF5A TRIM9
